ITGB2-AS1
Homo sapiens, Enrichr library lncHUB lncRNA Co-Expression

Set type: genes whose expression correlates most with the named gene across public RNA-seq samples
Resource: https://amp.pharm.mssm.edu/lnchub/

Genes (100):
- ACAP1 (ArfGAP with coiled-coil, ankyrin repeat and PH domains 1)
- AKNA (AT-hook transcription factor)
- ARHGAP25 (Rho GTPase activating protein 25)
- ARHGAP30 (Rho GTPase activating protein 30)
- ARHGAP4 (Rho GTPase activating protein 4)
- ARHGAP9 (Rho GTPase activating protein 9)
- ARHGDIB (Rho GDP dissociation inhibitor beta)
- ARHGEF1 (Rho guanine nucleotide exchange factor 1)
- BIN2 (bridging integrator 2)
- CARMIL2 (capping protein regulator and myosin 1 linker 2)
- CCDC88B (coiled-coil and HOOK domain protein 88B)
- CD1D (CD1d molecule)
- CD2 (CD2 molecule)
- CD247 (CD247 molecule)
- CD37 (CD37 molecule)
- CD4 (CD4 molecule)
- CD48 (CD48 molecule)
- CD53 (CD53 molecule)
- CD6 (CD6 molecule)
- CFP (complement factor properdin)
- CLEC2D (C-type lectin domain family 2 member D)
- CORO1A (coronin 1A)
- CXorf65 (chromosome X open reading frame 65)
- CYTH4 (cytohesin 4)
- CYTIP (cytohesin 1 interacting protein)
- DEF6 (DEF6 guanine nucleotide exchange factor)
- DENND1C (DENN domain containing 1C)
- DOCK2 (dedicator of cytokinesis 2)
- FAM78A (family with sequence similarity 78 member A)
- FERMT3 (FERM domain containing kindlin 3)
- FGD2 (FYVE, RhoGEF and PH domain containing 2)
- FGR (FGR proto-oncogene, Src family tyrosine kinase)
- FMNL1 (formin like 1)
- GMFG (glia maturation factor gamma)
- GMIP (GEM interacting protein)
- GPSM3 (G protein signaling modulator 3)
- HCLS1 (hematopoietic cell-specific Lyn substrate 1)
- HCST (hematopoietic cell signal transducer)
- ICAM3 (intercellular adhesion molecule 3)
- IKZF1 (IKAROS family zinc finger 1)
- IL12RB1 (interleukin 12 receptor subunit beta 1)
- IL16 (interleukin 16)
- ITGAL (integrin subunit alpha L)
- ITGAX (integrin subunit alpha X)
- ITGB2 (integrin subunit beta 2)
- ITK (IL2 inducible T cell kinase)
- JAK3 (Janus kinase 3)
- LAPTM5 (lysosomal protein transmembrane 5)
- LAT (linker for activation of T cells)
- LCP1 (lymphocyte cytosolic protein 1)
- LCP2 (lymphocyte cytosolic protein 2)
- LIMD2 (LIM domain containing 2)
- LPXN (leupaxin)
- LST1 (leukocyte specific transcript 1)
- LTB (lymphotoxin beta)
- LY9 (lymphocyte antigen 9)
- MAP4K1 (mitogen-activated protein kinase kinase kinase kinase 1)
- MFNG (MFNG O-fucosylpeptide 3-beta-N-acetylglucosaminyltransferase)
- MYO1F (myosin IF)
- MYO1G (myosin IG)
- NCF1 (neutrophil cytosolic factor 1)
- NCF4 (neutrophil cytosolic factor 4)
- NCKAP1L (NCK associated protein 1 like)
- NLRC3 (NLR family CARD domain containing 3)
- PARP15 (poly(ADP-ribose) polymerase family member 15)
- PARVG (parvin gamma)
- PSTPIP1 (proline-serine-threonine phosphatase interacting protein 1)
- PTPN6 (protein tyrosine phosphatase non-receptor type 6)
- PTPN7 (protein tyrosine phosphatase non-receptor type 7)
- PTPRC (protein tyrosine phosphatase receptor type C)
- PTPRCAP (protein tyrosine phosphatase receptor type C associated protein)
- PVRIG (PVR related immunoglobulin domain containing)
- RAC2 (Rac family small GTPase 2)
- RASAL3 (RAS protein activator like 3)
- RASGRP2 (RAS guanyl releasing protein 2)
- RCSD1 (RCSD domain containing 1)
- RIPOR2 (RHO family interacting cell polarization regulator 2)
- RNF166 (ring finger protein 166)
- S1PR4 (sphingosine-1-phosphate receptor 4)
- SASH3 (SAM and SH3 domain containing 3)
- SCIMP (SLP adaptor and CSK interacting membrane protein)
- SELPLG (selectin P ligand)
- SEPTIN1 (septin 1)
- SIPA1 (signal-induced proliferation-associated 1)
- SIRPG (signal regulatory protein gamma)
- SIT1 (signaling threshold regulating transmembrane adaptor 1)
- SLA (Src like adaptor)
- SLAMF6 (SLAM family member 6)
- SMAP2 (small ArfGAP2)
- SNX20 (sorting nexin 20)
- TBC1D10C (TBC1 domain family member 10C)
- TIPE2 (TNF alpha induced protein 8 like 2)
- TMC8 (transmembrane channel like 8)
- TMEM131L (transmembrane 131 like)
- TRAF3IP3 (TRAF3 interacting protein 3)
- UBASH3A (ubiquitin associated and SH3 domain containing A)
- VAV1 (vav guanine nucleotide exchange factor 1)
- WAS (WASP actin nucleation promoting factor)
- WDFY4 (WDFY family member 4)
- ZAP70 (zeta chain of T cell receptor associated protein kinase 70)
